Organism: Homo sapiens
Source: ChEA3 tissue library, retina
Content: genes co-expressed with the factor in samples of this tissue

Co-expressed genes (300):
ZNF417, BRWD3, RBM39, ZNF160, TTC3, ZNF776, ZNF550, ZFP30, ZNF134, ATRX, LTN1, ZNF551, SON, ZNF337, ZNF227, ZNF586, LRRC37B, ZNF491, ZNF737, THOC2, PAXBP1, INTS6L, KDM6A, ZNF260, ZNF211,
CECR2, CRKL, AC074141.3, MORC3, ZNF606, HMGN1, ZNF253, ZNF528, ZNF507, TAF1, GPRASP3, RAB11FIP1P1, OFD1, SS18L1, SPIN3, ZNF154, POLI, PAFAH1B1, ZNF587, CBFA2T2, DDX17, ZNF418, ZNF45, ZNF112, ZNF350,
SUGP2, MTMR3, DNAAF9, ZNF700, RGL4, ZNF461, ZNF24, C21orf91, ZNF577, ZNF594, CEP95, OGT, CH17-258A22.4, ZNF763, ADNP, BRWD1, DYRK1A, FAM217B, CHD6, ZIK1, TMEM170A, WSB1, CCP110, CHD2, ZMAT1,
ZNF558, ZNF780B, SPAG9, ZNF781, ZNF136, YPEL1, ZNF711, ZNF443, NEXMIF, ZNF75D, ZSCAN29, ZNF329, PAK5, MSI2, ZNF83, PCDH19, ZNF610, GABPA, DLG3, RALGAPA2, ZNF846, VEZF1, ZNF304, RALGAPB, RP3-389A20.5,
CARD8, EWSR1, ZNF137P, ZNF175, PAK3, KIZ, TAOK1, ZFP90, ZNF615, PCMTD2, RP11-255H23.2, RBM41, ZNF627, ZNF182, SMIM17, ZNF749, ZNF180, ZNF616, RP5-981L23.2, ZNF543, POLR3F, MMD, MTMR4, ZNF397, RP11-266L9.6,
MBTD1, ZNF404, SCML2P2, CYP2D6, ZNF254, ZNF420, GCNT1P1, ZNF708, RP4-669P10.19, UBXN7, NINL, VN1R108P, ZNF235, DPY19L3, ZNF709, SMAD4, ZNF146, OGA, RHOT1, ZNF790, ZNF699, GOLGA6L9, STAG2, SRSF6, ZFP1,
ARK2C, CRNKL1, ZNF266, ZNF607, ZNF778, TTC28, RELCH, RBMX, WNK3, PRR14L, LUC7L3, LRRC37BP1, MAGOH2P, CTC1, PIAS1, CASC3, STX16-NPEPL1, DIP2A, RP11-258C19.4, ZNF302, SOCS7, TP53BP1, HSDL1, RBBP6, ZIC3,
NHS, ZC3H12B, SYNRG, CASK, TCP11X2, ZNF614, ZNF559-ZNF177, ZNF559, ARMCX5, ZNF671, DDX5, NUDT21, ZNF133, NPEPPS, RBL2, FBXO11, PHF6, SPIN4, DNMT3B, NRIP1, RRN3P1, ZKSCAN2, ZNF532, MIS12, TCEAL7,
RP11-242D8.2, NCBP3, GRK3, MSL1, PEG3, SLX4IP, AGO4, SETD5, LL22NC03-80A10.6, GSE1, CDH20, ZNF536, PRPSAP2, TARS3, SEZ6L, ZNF555, ZNF738, RAB28P5, CTC-325H20.7, ZNF181, ZNF30, GK, HELZ, PANK2, ZNF845,
SCML2, GTF2IP4, HNRNPA2B1, YTHDC1, RHBDL3, PCDH11X, BRD1, PPM1D, CTD-3018O17.5, PABPC5, ZNF833P, TRAPPC13P1, CLK1, TENM1, ZNF649, GABPB1, RAB39B, PCYT1B, MAGEE2, DYNC1LI2, CCNG2, ZNF609, KCTD15, RPL7L1P5, VN1R1,
MYT1, ZNF207, TMEM121B, MINDY2, ZNF565, ZNF624, DCAF8, RP11-835E18.4, WASH5P, TTI1, HTATSF1, KIDINS220, CRYZL1, RFPL3S, FMR1, SUZ12P1, RPRD1B, ASXL3, ZFP14, ZNF8, ATP7A, DACH2, MTND6P21, CCNI, ZBTB33,
HNRNPA3, ZNF772, ZCCHC18, RBM6, MTCYBP21, DCTN5, TAF4, KIAA0753, INSM1, ZIM2, BNIP3P9, VSTM2B, SRRD, ZNF280C, ZNF324, ZNF69, NLGN4X, PJA1, PNISR, ZNF682, ZNF20, KIAA0408, ADARB1, GTF2IP1, IREB2

Transcription factor: ZNF841 (zinc finger protein 841)
